Organism: Homo sapiens
Source: ChEA3 tissue library, innate immunity
Content: genes co-expressed with the factor in samples of this tissue

Co-expressed genes (300):
CACNG4, DPYSL5, CRMP1, ZNF423, RAB6B, POU3F3, MEX3A, ADGRB2, EFNB3, DAB2IP, LRRC4B, ZNF853, DPYSL4, GRIK5, SV2A, PCDHGB6, CORO2B, JPH4, CLIP3, ZIC4, SOX2, B4GALNT4, SYT11, JAM2, SBK1,
DCLK2, ST8SIA2, CNTFR, KIF1A, FMN2, APLP1, PAM, KCNQ2, FEZ1, BOC, SLC22A17, CACNG7, KIF3C, ZIC1, SLAIN1, SEPTIN3, ARHGEF25, PALM, GNAO1, IGDCC4, NKAIN1, AUTS2, L1CAM, SEMA6A, TUBB2B,
TFAP2B, LYPD1, MLLT11, NRCAM, NAP1L3, ANK2, RND2, STMN3, KIF5A, VANGL2, FGF11, PAX3, NDRG4, NMNAT2, GRIA1, MAP6, PNMA8A, ABCA3, SYT13, TSPAN11, NYAP1, DPP10, FAM171A1, CTNND2, ATP1A3,
CASTOR3P, MAGED4, MAPT, SGCE, TCAF1, NLGN2, CACHD1, DBN1, GPRASP2, ZNF536, MORN4, AGAP1, CRB2, SDK1, DLG5, APC2, GOLGA2P7, IL17RD, KIAA1549L, ATCAY, PTPRD, MN1, DZIP1, PCDHB2, NCAN,
MAGED4B, CADM4, B3GAT1, SEMA5B, SNAP91, ADGRL2, DDR1, NSG2, MYH10, MAPK10, PRR36, BCL9, NOVA2, CPE, MCF2L, LMX1B, UBE2QL1, NFIX, SNCAIP, DPYSL3, PIP4K2B, CPLX2, SOBP, NLGN3, MAPK8IP1,
RFX4, PGAP4, PLXNA2, BRSK2, SRGAP3, NRXN2, DAB1, TMEM132C, RBFOX2, PDZD4, POU3F2, NLGN4X, ZNF532, PNMA2, PTPRF, GPRASP1, MAP9, C14orf132, MPP2, MAGI1, KLHDC8A, GPM6A, APBA2, RGMB, KIAA1549,
ABI2, CALB2, BRSK1, CADM3, CTXN1, TRIM9, ADCYAP1, NCAM2, DNER, CELSR2, TMEM59L, GPM6B, RGS8, KAZN, ZNF521, PFN2, TAGLN3, B4GAT1, NOVA1, SEMA6D, CDH2, LMTK3, CDH4, CCDC184, DDAH1,
PJA1, USP22, IRX2, TMEM108, TRIM67, FNBP1L, ROBO1, MEGF8, ARK2C, STOX2, EFNB2, VAT1L, WASF3, LDB2, NEO1, MID1, RCOR2, ELMOD1, KIF26B, DISP3, SCHIP1, CD24, MEGF10, NPAS3, SGCB,
CDH13, CBX1, GOLGA2P10, SMARCA1, SOX9, PODXL2, SCN3B, NUDT11, PSD2, BSN, LRRN1, TUB, WNT3, CSPG5, ADGRB3, SLC35F1, ARHGAP21, DCLK1, PPP2R2B, CNTNAP2, PTPRN2, PDZRN3, FRRS1L, SORBS1, MOXD1,
NREP, SOX1, ABAT, SHC3, LLGL1, KIF5C, SMIM10L2A, EN1, TUSC3, DNALI1, OLFM1, ADGRG1, BCHE, DENND2A, SIX2, RGMA, WNK2, SPTBN1, LRP4, CNN3, NFASC, PLXNB3, EBF2, STMN2, TENM2,
HTATSF1, GPR161, KIAA0408, FAM171B, DLG3, DCHS1, PCDH10, ITGB4, MAST1, TTC3, TUBB3, STMN4, GDPD2, TJP1, TUBB2A, IFT140, POU3F4, RAB3A, ADCY1, GPC2, RP3-403A15.5, CASK, LRRN3, ST8SIA1, DACH1,
PKIA, TMEM35A, NDFIP1, ARHGAP35, ENO2, NGRN, OBSL1, GPRC5B, ZIC2, GRIA3, NTM, CTNNA2, PPFIA2, TMEM200C, REEP1, NES, SNAP25, CHL1, TMEM178B, NCKAP1, DCX, RCN2, GNG2, SLC17A6, RP11-382A20.3

Transcription factor: SALL2 (spalt like transcription factor 2)
